paralyzed body
Caenorhabditis elegans, WormBase phenotype annotations

All parts of the animal are immobilized except for the head.

Identifier: WBPhenotype:0000868
Parent terms: is a paralyzed

Genes whose perturbation gives this phenotype (1):
- unc-52 (Basement membrane proteoglycan;Basement membrane-specific heparan sulfate proteoglycan core protein;Ig-like domain-containing protein): (allele) WB:WBVar00143214; (allele) WB:WBVar00143389; (allele) WB:WBVar00143671; 3 more
